Dystonia 8
Homo sapiens, Enrichr library Rare Diseases AutoRIF ARCHS4 Predictions

Set type: genes associated with a disease
Resource: https://amp.pharm.mssm.edu/geneshot/

Genes (200):
ABCA2 ABR AC255361.1 ADAM11 ADCY1 ADGRB2 ADORA1 AGAP2 AK5 APBB1 APLP1 ARHGEF4 ARNT2 ASPNAT ATP1A2 ATP1A3 ATP1B2 ATP2B2 ATP2B3 ATP6V0A1 B3GAT1 BCL2L2 BRSK1 BSN CA11
CABP1 CADM3 CALM1 CALM3 CAMK2A CAMK2B CAMKK2 CAMTA2 CASKIN1 CCK CD99L2 CDK5R2 CEND1 CHD5 CHN1 CHRM1 CLIP2 CLIP3 CLSTN3 CNTNAP1 CPLX1 CPLX2 CPNE6 CRTC1 CTIF
DDN DIRAS1 DIRAS2 DLG4 DLGAP1 DLGAP3 DNAJB2 DNAJC6 DNM1 ENO2 EPB41L1 FAIM2 FAM131B FAM163B FAM168A FBXL16 GABBR1 GABRA1 GABRD GALNT17 GAS7 GDI1 GNAO1 GPRC5B GRIN1
GRIN2A HCN2 HPCA HPCAL4 IDS IQSEC2 IQSEC3 JPH3 KCNA2 KCNC1 KCNC3 KCNF1 KCNH3 KCNJ10 KCNJ4 KCNJ9 KCNS1 KCNT1 KIAA0513 KIF1A KIF3C KIF5A KNDC1 LGI3 LMTK3
LYNX1 MAP1A MAP3K10 MAPK8IP1 MAPK8IP2 MAPRE3 MAPT MBP MTSS2 MTURN NAPB NCDN NCS1 NDFIP1 NDRG2 NDRG4 NGEF NPTXR NRGN NRXN2 NYAP1 OLFM1 PACSIN1 PALM PAQR6
PCDHGC5 PDZD4 PHF24 PHYHIP PIANP PIP5K1C PITPNM3 PLEKHB1 PLEKHM2 PNMA8B PPFIA4 PPP2R2C PPP3R1 PRKAR1B PSD PTGDS RAB3A RAB6B RAP1GAP RAPGEF4 RASGRF1 RBFOX3 RIMS3 RP5-1187M17.10 RPH3A
RUNDC3A SCAMP5 SCN1B SCN2B SCN4B SEPTIN4 SEPTIN5 SIRPA SLC12A5 SLC17A7 SLC1A2 SLC22A17 SLC25A23 SLC6A17 SLC6A7 SLC8A2 SNAP25 SNAP91 SNCB SNPH SPRYD3 SPTBN4 SRCIN1 STX1A STX1B
STXBP1 SULT4A1 SV2B SYN1 SYN2 SYNGR1 SYP SYT1 SYT11 TEF THRA TMEM151A TMEM151B TMEM59L TMOD2 TOLLIP TOM1L2 TPPP TUBB4A UNC13A UNC5A VAMP2 VSNL1 WBP2 YWHAH
